Burkholderia pseudomallei 1106b: curated Gene Ontology annotations
Source: UniProt-GOA
Evidence codes: EXP inferred from experiment

4-hydroxyproline epimerase activity (molecular function, GO:0047580)
- BURPS1106B_1521 (4-hydroxyproline 2-epimerase): enables, EXP PMID:24980702
